Organism: Escherichia coli K-12
Source: Gene Ontology annotations
Aspect: molecular function
Evidence codes: IDA direct assay

Genes annotated directly (1):
- norR (DNA-binding transcriptional dual regulator NorR): enables, IDA PMID:16193057

GO term: nitric oxide binding
Binding to nitric oxide (NO).
Identifier: GO:0070026
Synonyms: nitrogen monoxide binding; nitrosyl binding; NO binding
Parent terms: is a small molecule binding
